Organism: Danio rerio
Source: FishEnrichr library Phenotype GeneRIF Predicted zscore
Set type: genes predicted for the term from their co-expression with genes already linked to it

Genes (90):
abcc6a, ackr3b, acvrl1, ahr2, anxa3a, aqp3a, arf1, bmp2a, boc, cav1, cavin1b, cd2ap, cebpa, cemip2, cfl1l, cldnb, cldne, cnn2, col10a1a, col12a1b, col1a1a, col1a1b, creb3l2, ctsk, dlx3b,
dusp6, enpp1, enpp2, entpd1, ephb4b, erbb3a, foxc1a, foxc1b, foxq1a, fzd2, gadd45aa, gcm2, grhl1, id3, ifi30a, ifitm5, itga6b, itgav, itgb3a, jag1b, jupa, kitlga, klf2b, klf6a, kremen1,
krt8, loxa, lum, mmp14a, mmp14b, mmp2, myh9a, naca, net1, nme2b.1, notch2, npsn, osr1, p4ha2, pak2a, pard6gb, pax9, pkp2, ptgs2a, rac2, rgs2, rpl3, rpl5a, runx2b, runx3,
scinlb, slc26a2, snx5, sparc, spint1a, tfap2c, tgfb3, tnfrsf1a, tp63, twist3, vclb, wls, wnt5b, yap1, ybx1

Gene set: myeloid cell development
